Organism: Gallus gallus
Source: Gene Ontology annotations
Aspect: biological process
Evidence codes: IEA electronic annotation

Genes annotated directly (3):
- A0A8V1ALD4: involved in, IEA
- METTL18 (methyltransferase like 18): involved in, IEA
- YTHDF2 (YTH domain family, member 2): involved in, IEA

Further genes annotated to more specific terms (9):
- DIMT1 (DIM1 dimethyladenosine transferase 1 homolog)
- HEATR1 (HEAT repeat containing 1)
- KAT2B (lysine acetyltransferase 2B)
- RIOK1 (RIO kinase 1)
- RIOK2 (RIO kinase 2)
- UTP15 (UTP15, small subunit processome component)
- WBSCR22 (Williams-Beuren syndrome chromosome region 22)
- WDR43 (WD repeat domain 43)
- WDR75 (WD repeat domain 75)

GO term: regulation of rRNA processing
Any process that modulates the frequency, rate or extent of rRNA processing.
Identifier: GO:2000232
Parent terms: is a regulation of gene expression; is a regulation of RNA metabolic process
Regulates: regulates rRNA processing
Child terms with annotated genes: negative regulation of rRNA processing (1); positive regulation of rRNA processing (8)
